Gene set: THAP2 human tf ARCHS4 coexpression
Species: Homo sapiens
Database: Enrichr library ARCHS4 TFs Coexp
Set type: genes whose expression correlates most with the named gene across public RNA-seq samples
Resource: http://amp.pharm.mssm.edu/archs4

Genes (299):
TMEM116, RP11-208G20.2, CD200, TMSB15A, ZNF791, NRXN3, PCDHB9, NOVA1, MAPK8, AL365202.1, NF1P10, ZNF226, PACRGL, DCDC1, KIFAP3, GLIPR1L2, MTMR9, CRMP1, EIF1B, ZNF461, RP11-365F18.3, AC093107.7, RNF170, PRSS55, PGAP1,
AC069542.1, AC093826.1, GET1, RP11-153M7.3, MTND2P32, ATRX, ZNF677, LRRC37B, ZNF254, BNIP3, CSRNP3, RNFT2, ZNF43, CDH2, PNPLA1, TMEM213, ZIK1P1, DAAM1, SRP14, NREP, CEP170, THAP9, MFAP3, ZNF564, RP11-104G3.7,
MPPED2, REEP1, CTNNA2, FEZ1, OVOL3, HACE1, RUFY2, SLC4A1AP, RIC3, RNF141, RCN2, ZNF582, GTF2IP5, ANAPC13, TRIM2, BTF3L4, TMEM68, AMN1, TTC3, NOG, ERCC6L2, FAM13C, MAGED4B, NACAP5, ZNF821,
H2AC10P, MTRNR2L12, OR7D2, PCDHB15, UBE2Q2P2, RP11-539G18.1, EPM2AIP1, IZUMO2, SERTAD4BP, UFSP1, PSMC1P7, THNSL1, RP11-89K11.1, GPRASP3, SRP9, RP11-290L1.4, DNAH14, CEP170P1, SNCAIP, RAB1A, TUBB3, JAKMIP2, YTHDC1, GNG2, RPL6P21,
UNC50, MAP2, ELOCP33, RPL7AP31, PKD1L2, C4orf33, ZNF99, SCOC, RP11-762H8.2, ZDHHC15, STMND1, SDHCP3, CEP97, ARID4A, TIA1, SOX11, FZD3, SUMO2, GTF2IP7, MKRN3, RP11-749H20.3, SLC14A2, C12orf60, MACROH2A2, ZNF345,
LRRC49, MAB21L3, MBIP, MTCL3, FBXO47, HSF2, DCTN4, TMEM169, TRIM36, HSPA4L, EFCAB7, TERF2IP, NF1P7, DCAKD, TUBB2B, LYRM2, IDI1, CAP2P1, CXADR, ZFP90, SEC61A2, ZNF772, TUBA1A, MYBL1, ZNF91,
ZNF669, STMN1, RAB8B, CHRM5, GPHN, BCAS2, H3-3B, ZNF271P, DYNC2LI1, ZNF714, BNIP3P42, ZBED5, FNBP1L, RP1-164F3.8, MRPS31P2, TMEM35A, ACTL6B, DCC, SRGAP3, ATL1, MTCO1P11, ZNF292, RGS3, POLB, KIDINS220,
SERF1A, ELL2P1, ARRDC3, RP11-2C24.5, CCN6, MLLT11, SLC16A14, BEX4, TTC8, JPT1, NYAP2, TEX9, TMEM128, RO60, GPR161, PNPLA8, TSC22D1, CCDC90B, RUFY3, ZNF611, SANBR, PFN2, REDIC1, ZFP2, GALNTL5,
TRAPPC13, WDR48, LDHAL6CP, DPYSL2, DLX5, PIK3R3, LCORL, CTBP2P8, KATNBL1, RPL5P26, C18orf32, CHMP5, CAMTA1, GPR21, RP11-255H23.5, TM7SF3, HSPE1P27, SLC35A5, ZNF674, FCF1P3, RP11-3K24.3, MAP3K13, ASXL3, TARM1, ACTR10,
KHDRBS2, CCDC82, ZFP82, RP11-17M15.2, RIMKLB, MYADML, DNER, CCDC66, CETN3, FSD1L, CCDC88A, ERV3-1, MARCHF6, ANKRD45, SCN2A, KLHL7, MAPK10, ETF1P1, INA, ELAVL2, ATAT1, AC009120.8, HDAC2, TRIM73, NIM1K,
AC107081.1, RPL31P63, MAP1B, AL928654.7, FOXG1, CLVS1, WSB1, CCDC28A-AS1, SCN3A, ZNF627, ZNF536, RP4-791C19.1, ZNF382, PSPHP1, TMEM106B, GSTA4, SPMIP5, LRRC2, ZNF605, ERC2, CALM2, WDR83, RP11-643G16.4, ZNF625-ZNF20, ARSG,
RNF2, FGFBP2, PCDHB2, UBE2D1, ZNF10, RP11-382A20.3, CNOT7, PAIP2, RP5-882O7.1, SSBP2, TAPBP, KRT39, SMIM8, KIAA0408, ZC2HC1A, FAM9B, YWHAQ, RND3, SNRPE, POU3F3, UFM1, NKAIN3, PKIA, NOL4
